# oxidoreductase activity, acting on diphenols and related substances as donors, cytochrome as acceptor

Organism: Homo sapiens
Source: Harmonizome dataset GO Molecular Function Annotations
Set type: molecular function
Association: gene-molecular function associations from curated gene annotations
Measurement: association by literature curation

Catalysis of an oxidation-reduction (redox) reaction in which a diphenol, or related compound, acts as a hydrogen or electron donor and reduces a cytochrome. (Gene Ontology, GO_0016681)

Genes (7):
MT-CYB, UQCRQ, UQCRC1, UQCRFS1, UQCRH, UQCR10, UQCR11

Link: http://amigo.geneontology.org/amigo/term/GO:0016681
